mitochondrial RNA modification
Rattus norvegicus, Gene Ontology annotations

Any RNA modification that takes place in mitochondrion.

Identifier: GO:1900864
Parent terms: is a mitochondrial RNA metabolic process; is a RNA modification
Child terms with annotated genes: mitochondrial tRNA modification (11)
Aspect: biological process
Evidence codes: IBA biological aspect of ancestor; IEA electronic annotation; ISO sequence orthology

Genes annotated directly (4):
- Rpusd4 (RNA pseudouridine synthase D4): involved in, IEA; ISO
- Nsun4 (NOP2/Sun RNA methyltransferase 4): involved in, IBA; IEA; ISO
- Ptcd1 (pentatricopeptide repeat domain 1): involved in, IBA; IEA
- Fastkd2 (FAST kinase domains 2): involved in, ISO

Further genes annotated to more specific terms (10):
- Hsd17b10 (hydroxysteroid (17-beta) dehydrogenase 10)
- Gtpbp3 (GTP binding protein 3)
- Trit1 (tRNA isopentenyltransferase 1)
- Mto1 (mitochondrial tRNA translation optimization 1)
- Trub2 (TruB pseudouridine synthase family member 2)
- Cdk5rap1 (CDK5RAP1 mitochondrial tRNA methylthiotransferase)
- Trmu (tRNA mitochondrial 2-thiouridylase)
- Trmt5 (tRNA methyltransferase 5)
- Mettl8 (methyltransferase 8, tRNA N3-cytidine)
- Trmt10c (tRNA methyltransferase 10C, mitochondrial RNase P subunit)
